Organism: Bos taurus
Source: Gene Ontology annotations
Aspect: biological process
Evidence codes: IEA electronic annotation

Genes annotated directly (1):
- GJA1 (gap junction protein alpha 1): involved in, IEA

GO term: positive regulation of mesodermal cell differentiation
Any process that activates or increases the frequency, rate or extent of mesodermal cell differentiation.
Identifier: GO:1905772
Synonyms: positive regulation of mesoderm cell differentiation; up regulation of mesoderm cell differentiation; up regulation of mesodermal cell differentiation; up-regulation of mesoderm cell differentiation; up-regulation of mesodermal cell differentiation; upregulation of mesoderm cell differentiation
Parent terms: is a positive regulation of cell differentiation; is a regulation of mesodermal cell differentiation
Regulates: positively regulates mesodermal cell differentiation
